microRNA set: GO0050718 positive regulation of interleukin 1 beta secretion
Species: Mus musculus
Database: miEAA, miRWalk GO mature

microRNAs (1):
mmu-miR-146a-5p
